Organism: Homo sapiens
Source: miEAA, miRPathDB GO Molecular function mature

microRNAs (2):
hsa-miR-31-3p, hsa-miR-4704-5p

microRNA set: cyclosporin A binding
